Organism: Homo sapiens
Source: Harmonizome dataset GO Cellular Component Annotations 2023
Set type: cellular component
Association: gene-cellular component associations from curated gene annotations
Measurement: association by literature curation

Genes (8):
ARL8B GNLY GZMB LAMP1 NKG7 PRF1 RNF19B STXBP2

Set: cytolytic granule
A specialized secretory lysosome that is present in cells with cytolytic capability such as cytotoxic T lymphocytes and natural killer cells. Cytolytic granules mediate the storage and regulated excretion of lytic molecules for killing of target cells. (Gene Ontology, GO_0044194)
Link: http://amigo.geneontology.org/amigo/term/GO:0044194
